20032505-TableS3
Homo sapiens, Harmonizome dataset GeneSigDB Published Gene Signatures

Study: PMID:20032505
Link: http://genesigdb.org/genesigdb/signaturedetail.jsp?signatureId=20032505-TableS3
Set type: PubMedID
Association: gene-PubMedID associations by PubMedID of publication reporting gene signature
Measurement: association by data aggregation

Genes (84):
PTPRC, LARGE1, TES, FLNA, PROM1, ID3, HLA-DQB1, MLC1, ANXA1, HOXA5, TYROBP, FEZ1, ANXA2P3, ANXA2P2, SMARCA4, FGFR1, SPTA1, VAMP5, LILRB1, APP, CCNA1, EDEM1, S100A4, MYH10, SPTAN1,
PRRX1, ABTB2, S100A10, PIK3C2B, NEDD4, NPR1, MT1F, IGFBP7, MBNL1, SAMHD1, RGL1, AHNAK2, LIG4, ITPR1, MRPL33, ZNF45, CLEC11A, NEDD4L, DYRK3, SLC1A4, SMG7, MAP7, SERPINB1, PARD3, CD2AP,
LILRA1, TAGLN2, LDOC1, LTB, DAD1, TERF2, HOXA11, MLXIP, RNASE3, SPTBN1, DNTT, POU2AF1, FHIT, LGALS1, CD24P4, SMAD1, MAP3K5, ITPA, GPR183, RBBP6, MME, ITPR3, MT1E, CD44, PRKCH,
KLRK1, BTK, MYLK, ALOX5, DBN1, CD22, GLUD1, FOXO1, CEP68
